# rno-let-7i-5p

Organism: Rattus norvegicus
Source: miRDB v6.0
Method: targets predicted by MirTarget, scored from 50 to 100; a score above 80 is most likely real

Predicted targets, score 80 to 90 (87):
- Abcb9 (ATP binding cassette subfamily B member 9)
- Aen (apoptosis enhancing nuclease)
- Ago3 (argonaute RISC catalytic component 3)
- Ammecr1l (AMMECR1 like)
- Amt (aminomethyltransferase)
- Apbb3 (amyloid beta precursor protein binding family B member 3)
- Arid3b (AT-rich interaction domain 3B)
- B3galt1 (Beta-1,3-galactosyltransferase 1)
- B3galt4 (Beta-1,3-galactosyltransferase 4)
- B3gnt7 (UDP-GlcNAc:betaGal beta-1,3-N-acetylglucosaminyltransferase 7)
- Begain (brain-enriched guanylate kinase-associated)
- Brd3 (bromodomain containing 3)
- C15h8orf58 (similar to human chromosome 8 open reading frame 58)
- Cbx2 (chromobox 2)
- Cercam (cerebral endothelial cell adhesion molecule)
- Clasp2 (cytoplasmic linker associated protein 2)
- Cldn12 (claudin 12)
- Cnot6l (CCR4-NOT transcription complex, subunit 6-like)
- Dcaf15 (DDB1 and CUL4 associated factor 15)
- Dcph1 (damage control phosphatase 1)
- Ddi2 (DDI proteasomal shuttling factor 2)
- Drc5 (dynein regulatory complex subunit 5)
- Dtx2 (deltex E3 ubiquitin ligase 2)
- Efhd2 (EF-hand domain family, member D2)
- Elp1 (elongator acetyltransferase complex subunit 1)
- Ercc6 (ERCC excision repair 6, chromatin remodeling factor)
- Fam135a (family with sequence similarity 135, member A)
- Fnip1 (folliculin interacting protein 1)
- Fras1 (Fraser extracellular matrix complex subunit 1)
- Fzd4 (frizzled class receptor 4)
- Gpr132 (G protein-coupled receptor 132)
- Grid2ip (Grid2 interacting protein)
- Hectd2 (HECT domain E3 ubiquitin protein ligase 2)
- Hip1 (huntingtin interacting protein 1)
- Il6 (interleukin 6)
- Ints2 (integrator complex subunit 2)
- Irs2 (insulin receptor substrate 2)
- Itgal (integrin subunit alpha L)
- Kctd17 (potassium channel tetramerization domain containing 17)
- Kdm3a (lysine demethylase 3A)
- Kif2b (kinesin family member 2B)
- Limd2 (LIM domain containing 2)
- Liph (lipase H)
- Lipt2 (lipoyl(octanoyl) transferase 2)
- Map4k3 (mitogen-activated protein kinase kinase kinase kinase 3)
- Mapk8 (mitogen-activated protein kinase 8)
- Mdfi (MyoD family inhibitor)
- Med8 (mediator complex subunit 8)
- Mycbp (Myc binding protein)
- Mycn (MYCN proto-oncogene, bHLH transcription factor)
- Ndst2 (N-deacetylase and N-sulfotransferase 2)
- Ngf (nerve growth factor)
- Nipal4 (NIPA-like domain containing 4)
- Nphp3 (nephrocystin 3)
- Olr1 (oxidized low density lipoprotein receptor 1)
- P4ha2 (prolyl 4-hydroxylase subunit alpha 2)
- Pbx2 (PBX homeobox 2)
- Plekha8 (pleckstrin homology domain containing A8)
- Plekho1 (pleckstrin homology domain containing O1)
- Ppargc1b (PPARG coactivator 1 beta)
- Prl3b1 (prolactin family 3, subfamily B, member 1)
- Prtg (protogenin)
- Rasgrp1 (RAS guanyl releasing protein 1)
- Rcn1 (reticulocalbin 1)
- Rdx (radixin)
- Rfx6 (regulatory factor X, 6)
- Saxo2 (stabilizer of axonemal microtubules 2)
- Scyl3 (SCY1 like pseudokinase 3)
- Sec16b (SEC16 homolog B, endoplasmic reticulum export factor)
- Slc12a9 (solute carrier family 12, member 9)
- Slc20a1 (solute carrier family 20 member 1)
- Slc35d2 (solute carrier family 35 member D2)
- Slc6a1 (solute carrier family 6 member 1)
- Smarcad1 (SNF2 related chromatin remodeling ATPase with DExD box 1)
- Smim3 (small integral membrane protein 3)
- Snx16 (sorting nexin 16)
- Soat2 (sterol O-acyltransferase 2)
- Stk40 (serine/threonine kinase 40)
- Taf9b (TATA-box binding protein associated factor 9b)
- Tbkbp1 (TBK1 binding protein 1)
- Tgfbr1 (transforming growth factor, beta receptor 1)
- Thoc2 (THO complex subunit 2)
- Tnfrsf1b (TNF receptor superfamily member 1B)
- Virma (vir like m6A methyltransferase associated)
- Wnt9b (Wnt family member 9B)
- Zfp282 (zinc finger protein 282)
- Zmat4 (zinc finger, matrin type 4)

Predicted targets, score 90 to 100 (56):
Acer1, Acvr1c, Adamts12, Adamts15, Adrb2, Adrb3, Ahctf1, Arhgap12, Ccdc134, Cdc34, Coil, Col4a1, Ddx19a, Ddx19b, Edn1, Ehhadh, Faslg, Fbxl12, Fign, Gatm, Gng5, Gxylt1, Has2, Hic2, Igf2bp2,
Kiaa0930, Lin28a, Lrig2, Mapk6, Masp1, Msantd5, Nme4, Nme6, Pald1, Pbx1, Pbx3, Pgrmc1, Pla2g3, Prpf38b, Ptafr, Pxdn, Rab11fip4, Rpusd3, Slc2a12, Snn, Tmem65, Tmprss2, Tspan5, Tyk2, Vstm5,
Wnt9a, Xkr8, Zfp275, Zfp512b, Zfp583, Zfyve26

Transcript models since retired from RefSeq, score 80 or more (1):
NM_053484
